G-protein coupled receptor 34 (GPR34)
Therapeutic Target Database, literature-reported target

Gene: GPR34
Synonyms: Probable G-protein coupled receptor 34
Function: Orphan receptor.

Drugs by highest clinical status
Investigative: lysophosphatidylserine (agonist)
